SELP (Homo sapiens): relations recorded in curated interaction databases

SELP interacts with AP1M1 (BioGRID/HPRD) [PMID 11247301]; CD24 (BioGRID/HPRD) [PMID 9129046]; EZR (BioGRID/HPRD) [PMID 10733515]; FUT4 (HPRD) [PMID 7508745]; GP1BA (BioGRID/HPRD) [PMID 10499919]; SELPLG (BIND/IntAct/DIP/BioGRID/HPRD) [PMID 9128259, 10713099, 11081633, 19118202, 26627825]; SERPING1 (BioGRID/HPRD) [PMID 14568956]; SNX17 (BioGRID/HPRD) [PMID 11237770, 23382219]; SNX27 (BioGRID) [PMID 23382219]; VCAN (BioGRID/HPRD) [PMID 10950950].